microRNA set: RP11-161D15.3
Species: Homo sapiens
Database: miEAA, NPInter mature

microRNAs (3):
hsa-miR-491-3p, hsa-miR-136-3p, hsa-miR-371a-3p
